Organism: Homo sapiens
Source: miEAA, NPInter mature

microRNAs (23):
hsa-miR-548a-5p, hsa-miR-2116-3p, hsa-miR-548n, hsa-miR-548t-5p, hsa-miR-421, hsa-miR-150-3p, hsa-miR-1270, hsa-miR-96-3p, hsa-miR-559, hsa-miR-4273, hsa-miR-1305, hsa-miR-185-3p, hsa-miR-620, hsa-miR-218-2-3p, hsa-miR-199b-3p, hsa-miR-4282, hsa-miR-376c-3p, hsa-miR-4306, hsa-miR-548l, hsa-miR-505-3p, hsa-miR-4272, hsa-miR-4302, hsa-miR-532-3p

microRNA set: ADH4
